Burkitt Lymphoma
Homo sapiens, DisGeNET, curated associations

UMLS: C0006413
Class: Neoplastic Process

Associated genes (36):
- MYC (MYC proto-oncogene, bHLH transcription factor): score 1.00; CGI, CTD, ORPHANET, UNIPROT; 0 papers
- TCF3 (transcription factor 3): score 0.58; CTD, ORPHANET; 2 papers
- PBX1 (PBX homeobox 1): score 0.50; CTD, ORPHANET; 2 papers
- CDKN2A (cyclin dependent kinase inhibitor 2A): score 0.40; ORPHANET; 1 papers
- IGH (immunoglobulin heavy locus): score 0.40; ORPHANET; 1 papers
- TP53 (tumor protein p53): score 0.40; ORPHANET; 1 papers
- PAX5 (paired box 5): score 0.35; ORPHANET; 4 papers
- BAX (BCL2 associated X, apoptosis regulator): score 0.34; UNIPROT; 0 papers
- BCR (BCR activator of RhoGEF and GTPase): score 0.34; ORPHANET; 1 papers
- SMARCA4 (SWI/SNF related BAF chromatin remodeling complex subunit ATPase 4): score 0.34; CTD; 1 papers
- ID3 (inhibitor of DNA binding 3): score 0.33; CTD; 2 papers
- BBC3 (BCL2 binding component 3): score 0.33; CTD; 1 papers
- ABL1 (ABL proto-oncogene 1, non-receptor tyrosine kinase): score 0.32; ORPHANET; 1 papers
- RHOA (ras homolog family member A): score 0.32; CGI; 0 papers
- KMT2A (lysine methyltransferase 2A): score 0.32; ORPHANET; 0 papers
- RUNX1 (RUNX family transcription factor 1): score 0.31; ORPHANET; 1 papers
- GNA13 (G protein subunit alpha 13): score 0.31; CTD; 1 papers
- ETV6 (ETS variant transcription factor 6): score 0.30; ORPHANET; 1 papers
- FLT3 (fms related receptor tyrosine kinase 3): score 0.30; ORPHANET; 1 papers
- GATA3 (GATA binding protein 3): score 0.30; ORPHANET; 3 papers
- HLA-C (major histocompatibility complex, class I, C): score 0.30; ORPHANET; 1 papers
- HLF (HLF transcription factor, PAR bZIP family member): score 0.30; ORPHANET; 1 papers
- AFF1 (ALF transcription elongation factor 1): score 0.30; ORPHANET; 0 papers
- PC (pyruvate carboxylase): score 0.30; CTD; 1 papers
- PDGFRA (platelet derived growth factor receptor alpha): score 0.30; ORPHANET; 2 papers
- PIK3R1 (phosphoinositide-3-kinase regulatory subunit 1): score 0.30; CTD; 1 papers
- PIP4K2A (phosphatidylinositol-5-phosphate 4-kinase type 2 alpha): score 0.30; ORPHANET; 1 papers
- RET (ret proto-oncogene): score 0.30; CTD; 1 papers
- ARID1A (AT-rich interaction domain 1A): score 0.30; CTD; 1 papers
- IKZF1 (IKAROS family zinc finger 1): score 0.30; ORPHANET; 4 papers
- CCT6B (chaperonin containing TCP1 subunit 6B): score 0.30; CTD; 1 papers
- FTCD (formimidoyltransferase cyclodeaminase): score 0.30; CTD; 1 papers
- AUTS2 (activator of transcription and developmental regulator AUTS2): score 0.30; ORPHANET; 1 papers
- FOXP1 (forkhead box P1): score 0.30; ORPHANET; 1 papers
- SALL3 (spalt like transcription factor 3): score 0.30; CTD; 1 papers
- A4GALT (alpha 1,4-galactosyltransferase (P1PK blood group)): score 0.30; CTD; 1 papers
